Organism: Homo sapiens
Source: Orphanet rare diseases and associated genes

Associated genes (1):
- POMK (protein O-mannose kinase): disease-causing germline mutation(s) (loss of function), PMID:24925318

Disease: Limb-girdle muscular dystrophy due to POMK deficiency
Limb-girdle muscular dystrophy due to POMK deficiency is a form of limb-girdle muscular dystrophy presenting in infancy with muscle weakness and delayed motor development (eventually learning to walk at 18 months of age) followed by progressive proximal weakness, pseudohypertrophy of calf muscles, mild facial weakness, and borderline intelligence.
Identifier: ORPHA:445110
Parent terms: is a Disorder of O-mannosylglycan synthesis; is a Neurometabolic disease; is a Autosomal recessive limb-girdle muscular dystrophy; is a Qualitative or quantitative defects of protein involved in O-glycosylation of alpha-dystroglycan
